Organism: Homo sapiens
Source: miEAA, miRPathDB GO Biological process mature

microRNAs (21):
- hsa-miR-19a-3p
- hsa-miR-4531
- hsa-miR-543
- hsa-miR-25-3p
- hsa-miR-34a-5p
- hsa-miR-6887-5p
- hsa-let-7c-3p
- hsa-miR-21-5p
- hsa-miR-708-5p
- hsa-miR-34a-3p
- hsa-miR-6795-5p
- hsa-miR-503-5p
- hsa-miR-125b-5p
- hsa-miR-4750-3p
- hsa-miR-449a
- hsa-miR-646
- hsa-miR-125a-5p
- hsa-miR-92a-1-5p
- hsa-miR-126-3p
- hsa-miR-148a-3p
- hsa-miR-155-5p

microRNA set: cellular response to light stimulus
